Organism: Xenopus tropicalis
Source: Gene Ontology annotations
Aspect: molecular function
Evidence codes: IBA biological aspect of ancestor

Genes annotated directly: enables, IBA (6):
cnga1 cnga2 cnga3 cnga4 cngb1 cngb3

GO term: intracellularly cGMP-activated cation channel activity
Enables the transmembrane transfer of a cation by a channel that opens when intracellular cGMP has been bound by the channel complex or one of its constituent parts.
Identifier: GO:0005223
Synonyms: intracellular cGMP activated cation channel activity; intracellular cGMP-activated cation channel activity
Parent terms: is a intracellularly cyclic nucleotide-activated monoatomic cation channel activity
